nuclear inner membrane
Sus scrofa, Gene Ontology annotations

The inner, i.e. lumen-facing, lipid bilayer of the nuclear envelope.

Identifier: GO:0005637
Synonyms: inner nuclear membrane; nucleus inner membrane
Parent terms: is a organelle inner membrane; is a nuclear membrane
Aspect: cellular component
Evidence codes: IBA biological aspect of ancestor; IDA direct assay; IEA electronic annotation; ISS sequence or structural similarity

Genes annotated directly (4):
- TM7SF2 (transmembrane 7 superfamily member 2): is active in, IBA
- ATP1B4 (ATPase Na+/K+ transporting family member beta 4): is active in, IBA | located in, IDA PMID:14656723; IEA
- NRM (nurim): located in, ISS; IEA
- MAJIN (membrane anchored junction protein): is active in, IBA

Genes annotated directly: is active in, IBA | located in, IEA (5):
TMEM120A, EMD, TMEM43, DPY19L2, TERB2

Genes annotated directly: located in, IEA (24):
ARL6IP6, ERN1, FAM209B, GHRHR, ITPR1, LEMD2, LMNB1, NEMP1, NEMP2, PLPP6, PSEN2, PTGS2, SIGMAR1, SLC75A1, SPAG4, SUN1, SUN2, SUN3, SUN5, TERB1, TMEM120B, TMEM201, TOR1AIP1, UNC50
